Transcription factor: ZNF708 (zinc finger protein 708)
Species: Homo sapiens
Database: ChEA3 tissue library, heart
Content: genes co-expressed with the factor in samples of this tissue

Co-expressed genes (300):
ARID2, ZNF43, ZNF714, ZNF141, ZNF254, ZNF551, ZNF85, ZNF124, NUP155, ZNF737, ZNF107, ZNF268, ZNF660, MPHOSPH9, ZNF430, ZNF678, MDM4, NUP153, ZNF552, DENND11, ZNF721, SETD2, MRPL42, ZNF644, CENPC,
HELB, XRCC2, ZNF426, ICE2, ZNF519, UTP20, ZNF543, BDP1, ZNF445, ZNF595, NOL9, ZNF431, TIAM2, ZBTB8B, MCM8, ZNF587, LIFR, ATP6V0A2, ERCC6L2, ATAD2B, ZNF623, LIN54, SLC60A2, ZNF207, RAD54L2,
QSER1, ZNF776, ZNF681, MSL2, NIPBL, SP1, REST, SMAD2, JMJD1C, ANGEL2, TLK2, ZSCAN12, FAM227A, PDS5B, ZNF483, ZNF788P, DICER1, ZNF138, RNFT2, ZNF460, RBM12, SLX4IP, ZNF852, GRK3, AGO3,
ZNF557, ZNF451, FAM135A, ZNF571, RBM26, ZGRF1, SCAF8, TPM3P9, CCNT2, ZNF625, RBL1, LRP6, ANAPC1, MTPAP, SENP5, ZNF480, ZNF462, WDFY2, SRFBP1, NCBP3, BMPR1A, PRR14L, ZNF549, ZNF35, NRIP1,
FIRRM, MCM9, ZNF606, INTS2, TJP1, ZSCAN25, TOPBP1, CSPP1, LATS1, RANBP2, ZNF92, MIER3, MAP3K4, EBLN2, KRABD5, EPC1, MEIOC, SECISBP2, UBN2, ESCO1, RAPGEF6, KMT2A, NUP50, ZNF134, CNOT1,
ZNF101, U2SURP, BRIP1, GPALPP1, AHCTF1, ZKSCAN2, INO80D, PHLPP2, TMEM33, GPATCH2L, SUV39H2, CEP350, BAZ1B, ZNF236, WAPL, BTBD3, POU2F1, BTBD7, MED13L, ZBTB8A, ZNF28, ZNF792, ZNF562, CHD6, WDR35,
ZNF850, ZSCAN29, SYNRG, HTT, EMC3-AS1, RNF168, AGO1, TBC1D32, HIVEP1, ZMYM4, ANKRD17, DDX6, BIRC6, BRAF, TULP4, CDKAL1, TNKS, DYRK2, TTC28, FLVCR1, ZNF195, EMSY, KANSL1, ZNF780A, DENND4C,
MED17, GPATCH2, GEN1, USP6NL, ZNF614, ZDBF2, ICE1, RBM28, SPATA6, ZNF726, PCDH7, PTPRG, ZBTB34, OTULIN, MRTFB, DDHD1, MAPKAPK5, HELLS, EDRF1, ARFGEF1, CEP95, SMARCAD1, GSTCD, RNF152, TUT4,
MAGI3, DDX18, ZNF507, TNRC6B, ZDHHC15, ZNF548, DMTF1, PIK3C3, ZNF490, TNRC6C, PAXIP1, DDX52, TTC17, MED13, ZFP14, PUS7L, CHD8, WDFY3, MAK, RPS20P22, MDN1, CCND2, UBR5, EPC2, VEZT,
MEIS1, PRKDC, ZNF93, FUBP1, MLLT10, LRIG3, ZNF782, SIN3A, TCF20, CBX5, RTTN, ZNF730, CDKL5, CPSF6, USP8, POMK, STRBP, MAPK8, PELI2, TET1, CEP192, ZNF273, POLE, GYG2P1, ODCP,
GDAP2, NPAT, RP11-474L11.5, ZBED6, STXBP4, TRIM33, NUP160, SENP1, NEMP1, GXYLT1, CHD2, NHSL2, ZNF805, ZNF81, DNA2, ZKSCAN3, FAM234B, UTY, FZD4, FANCC, MYO9A, CEP152, ZNF37BP, BCLAF1, SUDS3,
ZNF669, EFCAB6, KIAA1143, MLH3, ZNF518B, NUFIP2, OTUD3, ZBTB10, RFX3, KIAA1958, AKR7L, RP11-288K12.1, MIS18BP1, DNAJB7, HAUS6, MKLN1, CCDC138, BPTF, KDM5A, PSPC1, ZNF91, PTBP2, NUP205, H1-3, ZNF793
